mesoderm
Xenopus tropicalis, Alliance of Genome Resources curated wild-type expression

Primary germ layer that is the middle of the embryo's germ layers, between the endoderm and ectoderm.

Identifier: XAO:0000050
Parent terms: is a primary germ layer

Genes expressed here (126):
- itgb1bp2 (integrin subunit beta 1 binding protein 2): (NF stage 15, RNA in situ) PMID:15763210
- trmt2a (tRNA methyltransferase 2 homolog A): (NF stage 39, RNA in situ) PMID:22275214
- pax2 (paired box 2): (NF stage 33 and 34, RNA in situ) PMID:25756904
- wnt4 (Wnt family member 4): (NF stage 21, RNA in situ) PMID:20805504
- nodal (nodal growth differentiation factor): (NF stage 11, RNA in situ) PMID:15763210
- yap1 (Yes associated protein 1): (NF stage 20, RNA in situ) PMID:20979024
- szl (sizzled): (NF stage 25, RNA in situ) PMID:16321373; (NF stage 15, RNA in situ) PMID:16321373; 3 more
- myod1 (myogenic differentiation 1): (NF stage 12, RNA in situ) PMID:30564136; (NF stage 10, RNA in situ) PMID:18617162; 12 more
- tgfbr2 (transforming growth factor beta receptor 2): (NF stage 33 and 34 to 35/36, RNA in situ) PMID:21282601; (NF stage 26 to 29/30, RNA in situ) PMID:21282601
- igfbp1 (insulin like growth factor binding protein 1): (NF stage 25, RNA in situ) PMID:25896207
- mix1 (Mix paired homeobox): (NF stage 10 to 12.5, RNA in situ) PMID:12508233; (NF stage 10.5 to 11, RNA in situ) PMID:12508233
- ddx43 (DEAD-box helicase 43): (NF stage 28, RNA in situ) PMID:21089078
- hand1 (heart and neural crest derivatives expressed 1): (NF stage 29 and 30, RNA in situ) PMID:15763210
- mcmbp (minichromosome maintenance complex binding protein): (NF stage 39, RNA in situ) PMID:22275214
- pitx2 (paired like homeodomain 2): (NF stage 28, RNA in situ) PMID:30377171; (NF stage 28, RNA in situ) PMID:30337486; 8 more
- cdknx (cyclin-dependent kinase inhibitor xic1): (NF stage 27, RNA in situ) PMID:12782277
- fgf22 (fibroblast growth factor 22): (NF stage 10.5, RNA in situ) PMID:19322767; (NF stage 23 to 28, RNA in situ) PMID:19322767
- kcnh6 (potassium channel, voltage gated eag related subfamily H, member 6): (NF stage 10, RNA in situ) PMID:36335122
- gata6 (GATA binding protein 6): (NF stage 22, RNA in situ) PMID:12508233; (NF stage 32, RNA in situ) PMID:12508233
- mgrn1 (mahogunin ring finger 1, E3 ubiquitin protein ligase): (NF stage 39, RNA in situ) PMID:22275214
- fgfr1 (fibroblast growth factor receptor 1): (NF stage 10.5, RNA in situ) PMID:19322767; (NF stage 40, RNA in situ) PMID:19322767
- chrd (chordin, gene 1): (NF stage 11, RNA in situ) PMID:25468942
- foxh1 (forkhead box H1): (NF stage 10, RNA in situ) PMID:15763210
- srsf3 (serine/arginine-rich splicing factor 3): (NF stage 20, RNA in situ) PMID:18472403; (NF stage 33 and 34, RNA in situ) PMID:18472403
- epha4 (EPH receptor A4): (NF stage 35 and 36, RNA in situ) PMID:21726669
- ventx2 (VENT homeobox 2 gene 1): (NF stage 10, RNA in situ) PMID:30564136
- fgf6 (fibroblast growth factor 6): (NF stage 23 to 35/36, RNA in situ) PMID:19322767; (NF stage 40, RNA in situ) PMID:19322767
- bmp4 (bone morphogenetic protein 4): (NF stage 20 to 21, RNA in situ) PMID:11677055; (NF stage 21, RNA in situ) PMID:11677055; 1 more
- kpnb1 (karyopherin (importin) beta 1): (NF stage 39, RNA in situ) PMID:22275214
- myb (MYB proto-oncogene, transcription factor): (NF stage 27 to 29/30, RNA in situ) PMID:15763210; (NF stage 29 and 30, RNA in situ) PMID:15763210
- kdm6a (lysine demethylase 6A): (NF stage 17, RNA in situ) PMID:22562205; (NF stage 25, RNA in situ) PMID:22562205
- hoxd1 (homeobox D1): (NF stage 28, RNA in situ) PMID:15763210; (NF stage 20, RNA in situ) PMID:15763210
- nup188 (nucleoporin 188kDa): (NF stage 26 to 35/36, RNA in situ) PMID:21282601
- fndc3b (fibronectin type III domain containing 3B): (NF stage 39, RNA in situ) PMID:22275214
- nek2l (NIMA-related kinase 2 like): (NF stage 27, RNA in situ) PMID:26493400; (NF stage 17, RNA in situ) PMID:26493400; 1 more
- nkx3-2 (NK3 homeobox 2): (NF stage 37 and 38, RNA in situ) PMID:30337486
- bmp2 (bone morphogenetic protein 2): (NF stage 28 to 29/30, RNA in situ) PMID:11677055; (NF stage 22, RNA in situ) PMID:11677055
- rpsa (ribosomal protein SA): (NF stage 28, RNA in situ) PMID:30337486
- osr2 (odd-skipped related transcription factor 2): (NF stage 33 and 34, RNA in situ) PMID:22791896; (NF stage 28, RNA in situ) PMID:22791896
- vangl2 (VANGL planar cell polarity protein 2): (NF stage 28, RNA in situ) PMID:15763209
- rspo3 (R-spondin 3): (NF stage 14, RNA in situ) PMID:15469841; (NF stage 28, RNA in situ) PMID:18842812
- foxd4l1 (forkhead box D4 like 1, gene 1): (NF stage 29 and 30, RNA in situ) PMID:15763210
- kazn (kazrin, periplakin interacting protein): (NF stage 18, RNA in situ) PMID:18498100; (NF stage 26, RNA in situ) PMID:18498100
- tcf12 (transcription factor 12 (HTF4, helix-loop-helix transcription factors 4)): (NF stage 22, RNA in situ) PMID:21828274; (NF stage 10.5, RNA in situ) PMID:21828274
- csnk2b (casein kinase 2 beta): (NF stage 18, RNA in situ) PMID:18472403; (NF stage 33 and 34, RNA in situ) PMID:21089078
- ranbp1 (RAN binding protein 1): (NF stage 39, RNA in situ) PMID:22275214
- fgf2 (fibroblast growth factor 2): (NF stage 35 and 36, RNA in situ) PMID:19322767; (NF stage 10.5, RNA in situ) PMID:19322767; 2 more
- fgfr4 (fibroblast growth factor receptor 4): (NF stage 40, RNA in situ) PMID:19322767; (NF stage 19, RNA in situ) PMID:30564136; 1 more
- ezh2 (enhancer of zeste 2 polycomb repressive complex 2 subunit): (NF stage 17, RNA in situ) PMID:22562205; (NF stage 25, RNA in situ) PMID:22562205
- csnk1g1 (casein kinase 1 gamma 1): (NF stage 20, RNA in situ) PMID:18472403
- pacrg (parkin co-regulated): (NF stage 9 to 10, RNA in situ) PMID:23351225
- fgf9 (fibroblast growth factor 9): (NF stage 23 to 40, RNA in situ) PMID:19322767
- laptm4a (lysosomal-associated protein transmembrane 4 alpha): (NF stage 17, RNA in situ) PMID:15763210
- bambi (BMP and activin membrane-bound inhibitor): (NF stage 19, RNA in situ) PMID:16321373
- alpl (alkaline phosphatase, liver/bone/kidney): (NF stage 39, RNA in situ) PMID:22275214
- foxa1 (forkhead box A1): (NF stage 11, RNA in situ) PMID:12508233; (NF stage 13, RNA in situ) PMID:15763210
- fgf8 (fibroblast growth factor 8): (NF stage 26, RNA in situ) PMID:20206618; (NF stage 23, RNA in situ) PMID:19322767; 6 more
- supt6h (SPT6 homolog, histone chaperone): (NF stage 28, RNA in situ) PMID:18472403; (NF stage 20 to 28, RNA in situ) PMID:18472403
- srsf5 (serine/arginine-rich splicing factor 5): (NF stage 17, RNA in situ) PMID:15763209; (NF stage 40, RNA in situ) PMID:18472403; 1 more
- gtf2f1 (general transcription factor IIF subunit 1): (NF stage 26, RNA in situ) PMID:15763209
- phf20l1 (PHD finger protein 20 like 1): (NF stage 20, RNA in situ) PMID:18472403
- foxj1 (forkhead box J1): (NF stage 10, RNA in situ) PMID:36335122; (NF stage 10, RNA in situ) PMID:30564136
- wdr73 (WD repeat domain 73): (NF stage 33 and 34, RNA in situ) PMID:18472403; (NF stage 18, RNA in situ) PMID:18472403
- pxdn (peroxidasin): (NF stage 23 to 27, RNA in situ) PMID:15614763; (NF stage 33 and 34, RNA in situ) PMID:15614763
- mef2d (myocyte enhancer factor 2D): (NF stage 17, RNA in situ) PMID:15763209
- unc13b (unc-13 homolog B): (NF stage 15, RNA in situ) PMID:15763210; (NF stage 26, RNA in situ) PMID:15763210
- fgf14 (fibroblast growth factor 14): (NF stage 10.5, RNA in situ) PMID:19322767
- prkaca (protein kinase, cAMP-dependent, alpha catalytic subunit): (NF stage 17, RNA in situ) PMID:15763210
- gpat2 (glycerol-3-phosphate acyltransferase 2, mitochondrial): (NF stage 33 and 34, RNA in situ) PMID:22564474
- nol11 (nucleolar protein 11): (NF stage 22, RNA in situ) PMID:25756904
- nodal3 (nodal homolog 3, gene 1): (NF stage 10, RNA in situ) PMID:30564136; (NF stage 10, RNA in situ) PMID:36335122
- sulf1 (sulfatase 1): (NF stage 20, RNA in situ) PMID:18617162; (NF stage 26, RNA in situ) PMID:20206618; 5 more
- ventx2.2 (VENT homeobox 2, gene 2): (NF stage 10.5, RNA in situ) PMID:15737935; (NF stage 10, RNA in situ) PMID:36335122
- itgb1 (integrin subunit beta 1): (NF stage 44, RNA in situ) PMID:20977901; (NF stage 45, RNA in situ) PMID:20977901
- fgf19 (fibroblast growth factor 19): (NF stage 15, RNA in situ) PMID:19322767; (NF stage 10.5, RNA in situ) PMID:19322767
- tbx6 (T-box 6): (NF stage 29 and 30, RNA in situ) PMID:15763210
- hmbs.2 (hydroxymethylbilane synthase, gene 2): (NF stage 21, RNA in situ) PMID:15763210
- aplnr (apelin receptor): (NF stage 28, RNA in situ) PMID:18842812; (NF stage 24, RNA in situ) PMID:18842812
- slc16a3 (solute carrier family 16 member 3): (NF stage 27, RNA in situ) PMID:21183475
- spib (Spi-B transcription factor): (NF stage 19, RNA in situ) PMID:18594023; (NF stage 17 to 19, RNA in situ) PMID:18594023; 2 more
- wnt2 (Wnt family member 2): (NF stage 20 to 23, RNA in situ) PMID:17436276; (NF stage 26 to 32, RNA in situ) PMID:17436276; 1 more
- dusp11 (dual specificity phosphatase 11): (NF stage 32, RNA in situ) PMID:18472403
- npnt (nephronectin): (NF stage 29 and 30, RNA in situ) PMID:20977901; (NF stage 39, RNA in situ) PMID:20977901
- fgf4 (fibroblast growth factor 4 (heparin secretory transforming protein 1, Kaposi sarcoma oncogene)): (NF stage 10.5, RNA in situ) PMID:19322767; (NF stage 35 and 36, RNA in situ) PMID:19322767; 4 more
- actc1 (actin, alpha, cardiac muscle 1): (NF stage 29 and 30, RNA in situ) PMID:20206618; (NF stage 22, RNA in situ) PMID:20206618
- twist1 (twist family bHLH transcription factor 1): (NF stage 24, RNA in situ) PMID:21726669; (NF stage 29 and 30, RNA in situ) PMID:20206618; 1 more
- tcf21 (transcription factor 21): (NF stage 37 and 38, RNA in situ) PMID:30337486
- bop1 (BOP1 ribosomal biogenesis factor): (NF stage 20 to 21, RNA in situ) PMID:21089078
- fgf20 (fibroblast growth factor 20): (NF stage 23 to 35/36, RNA in situ) PMID:19322767; (NF stage 15, RNA in situ) PMID:19322767; 2 more
- eya1 (EYA transcriptional coactivator and phosphatase 1): (NF stage 20, RNA in situ) PMID:15763210
- hes4 (hes family bHLH transcription factor 4): (NF stage 39, RNA in situ) PMID:22275214
- fubp1 (far upstream element binding protein 1): (NF stage 33 and 34, RNA in situ) PMID:18472403; (NF stage 20, RNA in situ) PMID:18472403
- ccndx (cyclin Dx): (NF stage 17, RNA in situ) PMID:15763210
- ndrg1 (N-myc downstream regulated 1): (NF stage 12 to 16, RNA in situ) PMID:26864492; (NF stage 23, RNA in situ) PMID:26864492
- kdm6b (lysine (K)-specific demethylase 6B): (NF stage 17, RNA in situ) PMID:22562205; (NF stage 25, RNA in situ) PMID:22562205
- spry4 (sprouty RTK signaling antagonist 4): (NF stage 39, RNA in situ) PMID:22275214
- hsf3 (heat shock transcription factor 3): (NF stage 33 and 34, RNA in situ) PMID:18472403; (NF stage 20, RNA in situ) PMID:18472403
- vegt (vegt protein): (NF stage 10.5, RNA in situ) PMID:12508233
- hbe1 (hemoglobin subunit epsilon 1): (NF stage 18 to 23, RNA in situ) PMID:18594023; (NF stage 29 and 30, RNA in situ) PMID:26774488
- nkx2-5 (NK2 homeobox 5): (NF stage 37 and 38, RNA in situ) PMID:30337486
- spaca5l.2 (sperm acrosome associated 5 like 2): (NF stage 20 to 32, RNA in situ) PMID:18472403; (NF stage 20, RNA in situ) PMID:18472403
- ebag9 (estrogen receptor binding site associated, antigen, 9): (NF stage 33 and 34, RNA in situ) PMID:18472403
- hnrnpu (heterogeneous nuclear ribonucleoprotein U (scaffold attachment factor A)): (NF stage 28, RNA in situ) PMID:15763210; (NF stage 29 and 30, RNA in situ) PMID:15763210
- ssbp1 (single-stranded DNA binding protein 1, mitochondrial): (NF stage 39, RNA in situ) PMID:22275214
- ovol2 (ovo like zinc finger 2): (NF stage 17, RNA in situ) PMID:15763210
- zfp36 (ZFP36 ring finger protein): (NF stage 16, RNA in situ) PMID:26154316; (NF stage 19 to 21, RNA in situ) PMID:26154316; 1 more
- nog (noggin): (NF stage 10.25 to 10.5, RNA in situ) PMID:15567718
- dnajc27 (DnaJ heat shock protein family (Hsp40) member C27): (NF stage 39, RNA in situ) PMID:22275214
- mhc1-uda (major histocompatibility complex, class 1, UD alpha chain): (NF stage 35 and 36, RNA in situ) PMID:22275214; (NF stage 39, RNA in situ) PMID:22275214
- vwa8 (von Willebrand factor A domain containing 8): (NF stage 40, RNA in situ) PMID:18472403
- tcf3 (transcription factor 3): (NF stage 32, RNA in situ) PMID:21828274; (NF stage 10.5, RNA in situ) PMID:21828274
- fgfr2 (fibroblast growth factor receptor 2): (NF stage 35 and 36 to 40, RNA in situ) PMID:19322767; (NF stage 10.5, RNA in situ) PMID:19322767; 1 more
- myf5 (myogenic factor 5): (NF stage 12, RNA in situ) PMID:30564136; (NF stage 10.5, RNA in situ) PMID:18651654; 4 more
- tbxt (T-box transcription factor T): (NF stage 10, RNA in situ) PMID:30564136; (NF stage 10, RNA in situ) PMID:21828274; 7 more
- cops2 (COP9 signalosome subunit 2): (NF stage 20, RNA in situ) PMID:18472403
- dnajc15 (DnaJ heat shock protein family (Hsp40) member C15): (NF stage 33 and 34, RNA in situ) PMID:18472403
- fst (follistatin): (NF stage 10.5, RNA in situ) PMID:15737935
- mixer (mix-like endodermal regulator): (NF stage 10.5 to 11, RNA in situ) PMID:12508233
- gadd45a (growth arrest and DNA damage inducible alpha): (NF stage 9 to 10, RNA in situ) PMID:21089078
- osr1 (odd-skipped related transcription factor 1): (NF stage 28, RNA in situ) PMID:22791896; (NF stage 17, RNA in situ) PMID:15763210; 3 more
- bix1 (brachyury-inducible homeobox 1, gene 1): (NF stage 10.5 to 11, RNA in situ) PMID:12508233
- gsc (goosecoid homeobox): (NF stage 10, RNA in situ) PMID:36335122; (NF stage 10, RNA in situ) PMID:30564136; 1 more
- fgf3 (fibroblast growth factor 3): (NF stage 10.5, RNA in situ) PMID:19322767
- wwtr1 (WW domain containing transcription regulator 1): (NF stage 25, RNA in situ) PMID:20979024; (NF stage 20, RNA in situ) PMID:20979024
- pa2g4 (proliferation-associated 2G4): (NF stage 28, RNA in situ) PMID:21089078; (NF stage 33 and 34, RNA in situ) PMID:21089078
- sfrp1 (secreted frizzled-related protein 1): (NF stage 15, RNA in situ) PMID:15763210
